# D-tagatose 6-phosphate catabolic process

Organism: Escherichia coli K-12
Source: Gene Ontology annotations
Aspect: biological process
Evidence codes: IEA electronic annotation; NAS non-traceable author statement

The chemical reactions and pathways resulting in the breakdown of a D-tagatose 6-phosphate.

Genes annotated directly (4):
- gatY (tagatose-1,6-bisphosphate aldolase 2): involved in, NAS PMID:11976750; IEA
- gatZ (putative tagatose-1,6-bisphosphate aldolase 2 chaperone): involved in, NAS PMID:11976750; IEA
- kbaY (tagatose-1,6-bisphosphate aldolase 1): involved in, NAS PMID:11976750; IEA
- kbaZ (putative tagatose-1,6-bisphosphate aldolase 1 chaperone): involved in, NAS PMID:11976750; IEA

Complexes and other annotated entities (2):
- KbaYZ tagatose-1,6-bisphosphate aldolase complex: involved in, NAS PMID:11976750
- GatYZ tagatose-1,6-bisphosphate aldolase complex: involved in, NAS PMID:11976750

Identifier: GO:2001059
Synonyms: D-tagatose 6-phosphate catabolism
Parent terms: is a organophosphate catabolic process; is a carbohydrate derivative catabolic process
